Gene list: anion:cation symporter activity (GO:0015296)
Species: Danio rerio
Database: FishEnrichr library GO Molecular Function 2018
Set type: genes annotated to a Gene Ontology molecular function

Genes (39):
slc10a4, slc26a6l1, slc23a1, slc23a2, slc6a11a, slc4a10a, slc4a5b, slc6a6b, slc26a3.1, slc6a1b, si:ch211-132b12, slc13a3, slc6a1a, si:ch211-117c9, slc4a8, slc6a6a, slc34a1a, slc6a1l, slc13a5b, slc6a5, zgc:158427, slc34a1b, slc4a4a, si:ch211-48m9, slc4a4b,
slc6a11b, slc13a5a, slc13a1, slc4a10b, slc10a1, slc10a2, slc6a22, slc6a15, slc13a4, slc6a13, slc6a8, slc4a7, slc34a2a, slc34a2b
